Organism: Danio rerio
Source: ZFIN single-gene phenotypes, by affected structure or process
Aspect: molecular function

Genes whose perturbation gives this phenotype (4):
- dnmt1 (DNA methyltransferase 1): (increased occurrence) TL + MO5-dnmt1 + MO6-dnmt1 ZDB-PUB-110221-11; (decreased occurrence) dnmt1<s872/s872> ZDB-PUB-101209-12; (decreased occurrence) WT + MO4-dnmt1 ZDB-PUB-061222-14; 4 more
- dnmt3ba (DNA methyltransferase 3 beta, duplicate a): (disrupted) WT + MO2-dnmt3ba ZDB-PUB-050607-22
- dnmt3bb.2 (DNA methyltransferase 3 beta, tandem duplicate b.2): (decreased occurrence) WT + MO1-dnmt3bb.2 ZDB-PUB-091215-18
- uhrf1 (ubiquitin-like with PHD and ring finger domains 1): (decreased occurrence) uhrf1<hi3020Tg/hi3020Tg> ZDB-PUB-101209-12; (decreased occurrence) uhrf1<hi272Tg/hi272Tg> ZDB-PUB-100420-38

Phenotype: DNA (cytosine-5-)-methyltransferase activity
Catalysis of the reaction: a 2'-deoxycytidine in DNA + S-adenosyl-L-methionine = a 5-methyl-2'-deoxycytidine in DNA + H+ + S-adenosyl-L-homocysteine.
Identifier: GO:0003886
Parent terms: is a S-adenosylmethionine-dependent methyltransferase activity; is a DNA-methyltransferase activity
